Gene list: MP_ABNORMAL_CD4_POSITIVE_ALPHA_BETA_T_CELL_MORPHOLOGY
Species: Mus musculus
Database: MSigDB 2026.2.Mm, Mammalian Phenotype Ontology
Description: any structural anomaly of the subset of T lymphocytes that carry the CD4 marker, recognize intravesicular peptides bound to MHC class-II molecules, and turn on antibody production
Exact source: MP:0002432

Members (437):
Xrcc5 Itk Gimap5 Il13 Nbn Pik3cd Nckap1l Pik3cg Ppp5c Vsig4 Pik3r1 H2-DMa Lig4 Il5ra Hivep2 Prkdc Tg Agtpbp1 Stk4 Plpp6 Cd38 Paxx Sh2b3 Ncf2 Marchf6
Lep Hcfc2 Zbtb7b Gimap1 Mtor Dgkz Cdkn1a Col3a1 Arpc1b Krtap8-1 Tbx21 Parp1 2810408A11Rik Foxp3 Sit1 AA467197 Bmf Syk Dicer1 Dll1 Cadm1 Ifngr1 Kdelr1 Msi2 Clock
Bcl3 Casp8 Il10 Bcl2 Lair1 Dusp14 Lbr Sharpin Mmp20 Dnajc3 Lcp2 Mpp1 Rras Icos Cd48 Zc3h12c Nfatc2ip Ltn1 Ikbkb Lgals9 Nfkbiz Ifnar1 Gadd45b Elk4 Stat1
Pax5 Ncoa3 Tnfsf15 Mapk9 Pdcd1 Runx1 Dpp4 Itgam Dck Nfe2l2 Ptger1 Smad3 H2-Aa Brd2 Ier3 Nek8 Zap70 Aldh2 Icosl Cd22 Card11 Il6st Chd2 Mgl2 Vtcn1
Il17ra Pip4k2c Ltbr Ctsl Tnfaip3 Arhgef1 Itfg2 Il4ra Rgs3 Cbfb Ccl5 Nfkb1 Ikzf1 Sik3 Psmb10 Cdk6 Tnfsf12 Cyrib Cyld Scarf1 Ptpn22 Il13ra1 Nrip1 Mospd2 Il1r2
Hcn2 Acp2 Rag2 Trim30a Miga2 Rwdd1 Cd44 Rnf8 Sema4d E2f1 Rac2 Vav1 Cxcr4 Arid5a Gt(ROSA)26Sor Trp53bp1 Bach2 Itpkb Rasgrp1 Btk Mapk8 Ctla4 Il36g Sytl1 B2m
Siglech Lepr Abcg8 Dock2 Fas Spi1 Arhgef6 Obox7 Rasa3 Il17b Tnfrsf21 Spns2 Gpr174 Tslp Itgad Rassf2 Cog6 Batf Rftn1 Arhgap45 Havcr1 Slc1a5 Ackr4 Tox2 Pi4ka
Ncr1 Tom1l2 Diaph1 Dnajc11 Asah1 Lgals2 Rorc Lyg1 Pepd Il23r Usp17lc Myd88 Ccr6 Pnp Mmp9 C3ar1 Mark2 Crtam Cd1d1 Lat Acsl3 Zbtb1 Stk17b Asxl1 Nr3c1
Ebf1 Adcyap1 Foxn1 Cish Rhoh Rpl22 Traf3ip3 Tcf7 Nedd4 Cd69 Rel Slc6a4 Bsg Gmds Dock8 Smcr8 H2-Ab1 Krt1 Jak3 Psmb11 Nup98 Tnfrsf9 Irf1 S1pr1 Unc93b1
Tap1 Pitx3 Ebi3 Stat4 Tap2 Timmdc1 Ccr1 Grap Ccl2 Tmem126a Mmp19 Gadd45g Prmt3 Pstpip1 Cd4 Cd84 Gm5148 Pgap3 Ptprc Cd8b1 Il15ra Bcl2l11 Il4 Abcg1 Map4k5
Cxcr2 Bhlhe41 Nrbp1 Adrm1 Irf4 Ruvbl2 Ccr7 Atm Tarm1 Tmc8 Tpp2 Abcg5 Trex1 Cd59a Slc39a3 Bcl6 Cd8a Rinl Foxn4 Lck Sgsm1 Bcl6b Nfkb2 Grap2 Cd3d
Cd28 Lag3 Gpr15 Pcsk9 Mpg Nod2 Dclre1c Spta1 Esr1 Rfx5 Il17c Nkx2-3 Sema4a Cttnbp2 Nlrp3 Ptgdr Mbd2 Tespa1 Itgb2 Usp42 Ets1 Duoxa2 Mdm4 Pax1 Prdm11
Tlr7 Sp3 Cd274 Mavs Hax1 Ptpn13 Cd83 Clec4n Nub1 Blnk Ccr5 Akap9 Gper1 Rag1 Spred1 Chi3l1 Bcl10 Cd74 Irf8 Lrrc8a Cblif Stat6 Cd247 Foxp2 Shcbp1
Fbn1 Dusp4 Cdkn2a Tgfa Rc3h1 Ptpn6 Irf5 Themis Rxra Ccr2 Sgpl1 Prr7 Zscan10 Tox Polb Tnip1 Hnrnpll Ppm1d Pclaf Sash3 Gpr83 Il21 Zranb1 Satb1 Slfn2
Bcl11a Pla2g10 Zc3h12d Nkg7 Nfic Entpd7 Sox8 Ciita Il17a Tmc6 Pla2g2d Fbxo7 Npy1r Prkcb Il1rn Hbs1l Itgb7 Thbs1 Elf4 Siglecg Nup210 Ptpn2 Nfil3 Ap1g1 Arl4d
Tnf Rsad2 Prkcq Il6 H2-Oa Il2rg Mir155 Klhl6 Ppp3cb Il7r H2-K1 Tmem127 Sh2d1a Itgal Nfkbia Reg3g C9orf72 Pdcd1lg2 Col10a1 Anpep 9430015G10Rik Id3 Il25 Dph6 Fnip1
Il2 Cd3e Prkch Il21r Clec4g Il27 Cd5 Snrnp40 Ly9 Ighm Inpp5d Cd40lg Ndfip1 Tgfb1 Zfp335 Pik3c2a Cd79b Ifngr2 Pcsk1 Colgalt2 Zfp35 Lmbr1l Elmo1 Cfap119 Il9r
Bhlhe40 Apoe Coro1a Tcf12 Pbx1 Wdr41 Dcaf15 Map3k14 Cd27 Il2rb Map4k3 Msn
